microRNA set: positive regulation of necrotic cell death (GO:0010940)
Species: Homo sapiens
Database: miEAA, GO Annotations mature

microRNAs (1):
hsa-miR-92a-3p
